MHC class I deficiency 1
Homo sapiens, GenCC gene-disease validity submissions

Identifier: MONDO:0971006

Genes (3):
- TAP1 (transporter 1, ATP binding cassette subfamily B member): strong (autosomal recessive, PanelApp Australia) PMID:1473153 PMID:10074494; strong (autosomal recessive, G2P) PMID:10074494
- TAP2 (transporter 2, ATP binding cassette subfamily B member): strong (autosomal recessive, PanelApp Australia) PMID:7517574 PMID:9232449
- TAPBP (TAP binding protein): moderate (autosomal recessive, PanelApp Australia) PMID:12149238 PMID:38866210
